NUDT22 (Homo sapiens): relations recorded in curated interaction databases

NUDT22 interacts with ARID5A (IntAct/BioGRID) [PMID 32296183]; DDIT4L (IntAct/BioGRID) [PMID 32296183]; DDX39A (BioGRID) [PMID 32393512]; DNAL4 (IntAct/BioGRID) [PMID 32296183]; IKZF5 (BioGRID) [PMID 32296183]; INCA1 (IntAct/BioGRID) [PMID 32296183]; KLHL26 (IntAct/BioGRID) [PMID 32296183]; LHX3 (IntAct/BioGRID) [PMID 32296183]; LHX6 (IntAct/BioGRID) [PMID 26186194, 28514442, 33961781]; RUSC1 (IntAct/BioGRID) [PMID 32296183]; SAXO1 (IntAct/BioGRID) [PMID 32296183]; SPATA7 (BioGRID) [PMID 33961781]; TCF4 (IntAct/BioGRID) [PMID 32296183]; TLE5 (IntAct/BioGRID) [PMID 25416956, 31515488, 32296183]; USP54 (IntAct/BioGRID) [PMID 32296183]; WDR54 (IntAct/BioGRID) [PMID 32296183]; ZBTB33 (IntAct/BioGRID) [PMID 32296183]; ZMYND12 (IntAct/BioGRID) [PMID 32296183]; ZNF143 (IntAct/BioGRID) [PMID 32296183]; ZNF19 (IntAct/BioGRID) [PMID 32296183]; ZNF343 (IntAct/BioGRID) [PMID 32296183]; ZNF398 (IntAct/BioGRID) [PMID 32296183]; ZNF581 (IntAct/BioGRID) [PMID 32296183]; ZNF648 (IntAct/BioGRID) [PMID 32296183]; ZNF655 (IntAct/BioGRID) [PMID 32296183].